Relations of Homo sapiens KCTD5 in MSigDB transcription factor motif sets, through Pathway Commons

KCTD5 has its expression controlled by ELK1; MSX1; POU2F1; RXRA; SP1; TP53; ZEB1.